Set: 17178900-Table1b
Species: Homo sapiens
Database: Harmonizome dataset GeneSigDB Published Gene Signatures
Study: PMID:17178900
Link: http://genesigdb.org/genesigdb/signaturedetail.jsp?signatureId=17178900-Table1b
Set type: PubMedID
Association: gene-PubMedID associations by PubMedID of publication reporting gene signature
Measurement: association by data aggregation

Genes (31):
SIAH2, KLF10, KRT17, PLAUR, HERPUD1, GARS1, SLC7A1, DUSP1, EPHA2, TMEM184B, DUSP5, IER2, SLC7A5, CCDC117, SRSF2, UAP1, CTH, EIF1, PER2, CEBPG, CCN1, ODC1, ADRB2, MTHFD2, BNIP2,
AMOTL2, PNO1, CYCS, PTGS2, ASNS, EGR3
